Organism: Bos taurus
Source: Gene Ontology annotations
Aspect: biological process
Evidence codes: IEA electronic annotation

Genes annotated directly (1):
- INAVA (innate immunity activator): involved in, IEA

Further genes annotated to more specific terms (1):
PLEKHA7

GO term: adherens junction maintenance
The maintenance of an adherens junction. An adherens junction is a cell-cell junction composed of the epithelial cadherin-catenin complex at which the cytoplasmic face of the plasma membrane is attached to actin filaments.
Identifier: GO:0034334
Parent terms: is a adherens junction organization; is a cell-cell junction maintenance
Child terms with annotated genes: zonula adherens maintenance (1)
